extracellular matrix structural constituent
Canis lupus familiaris, Gene Ontology annotations

The action of a molecule that contributes to the structural integrity of the extracellular matrix.

Identifier: GO:0005201
Parent terms: is a structural molecule activity
Child terms with annotated genes: extracellular matrix structural constituent conferring tensile strength (33); extracellular matrix structural constituent conferring compression resistance (4); extracellular matrix constituent conferring elasticity (2); structural constituent of egg coat (3); structural constituent of synapse-associated extracellular matrix (3)
Aspect: molecular function
Evidence codes: IBA biological aspect of ancestor; IEA electronic annotation; NAS non-traceable author statement

Genes annotated directly: enables, IBA (18):
A0A8I3Q4X1, A0A8I3RVQ1, BMPER, COMP, FBN2, FBN3, LOC100855904, LTBP3, MUC2, OTOG, OTOGL, SSPO, THBS1, THBS2, THBS3, THBS4, VWF, ZAN

Genes annotated directly: enables, IEA (30):
MXRA5, COL4A2, COL3A1, LAMC1, COL24A1, FGA, FGL1, FBLN1, ANGPTL6, TECTB, FN1, COL11A2, COL11A1, COL4A1, COL5A2, COL4A6, COL27A1, COL1A1, COL4A3, FGB, COL2A1, COL1A2, COL5A3, COL5A1, FGL2,
COL4A5, ELN, COL4A4, PXDN, FGG

Genes annotated directly: enables, IBA; IEA (6):
DPT FBN1 LAMA1 LAMA2 LAMA3 TECTA

Complexes and other annotated entities (5):
- Collagen type I trimer: enables, NAS PMID:29853175
- Collagen type III trimer: enables, NAS PMID:29853175
- Collagen type V trimer variant 1: enables, NAS PMID:29853175
- Collagen type V trimer variant 2: enables, NAS PMID:29853175
- Collagen type V trimer variant 3: enables, NAS PMID:29853175

Further genes annotated to more specific terms (30):
- COL9A1 (collagen type IX alpha 1 chain)
- COL9A2 (collagen type IX alpha 2 chain)
- EMILIN1 (elastin microfibril interfacer 1)
- COL28A1 (collagen type XXVIII alpha 1 chain)
- COL19A1 (collagen type XIX alpha 1 chain)
- ZP4 (zona pellucida glycoprotein 4)
- COL22A1 (collagen type XXII alpha 1 chain)
- AMELX (amelogenin X-linked)
- SCARA3 (scavenger receptor class A member 3)
- HAPLN4 (hyaluronan and proteoglycan link protein 4)
- COL13A1 (collagen type XIII alpha 1 chain)
- LAMB2 (laminin subunit beta 2)
- AMBN (ameloblastin)
- COL18A1 (collagen type XVIII alpha 1 chain)
- LOC119868741 (amelogenin, X isoform-like)
- COL6A2 (collagen type VI alpha 2 chain)
- COL8A2 (collagen type VIII alpha 2 chain)
- COL10A1 (collagen type X alpha 1 chain)
- COL23A1 (collagen type XXIII alpha 1 chain)
- LAMB1 (laminin subunit beta 1)
- ZP2 (zona pellucida glycoprotein 2)
- ENAM (enamelin)
- COL8A1 (collagen type VIII alpha 1 chain)
- ZP3 (zona pellucida glycoprotein 3)
- A0A8I3NDT6
- CCBE1 (collagen and calcium binding EGF domains 1)
- COL9A3 (collagen type IX alpha 3 chain)
- COL16A1 (collagen type XVI alpha 1 chain)
- COL15A1 (collagen type XV alpha 1 chain)
- COL17A1 (collagen type XVII alpha 1 chain)
